Organism: Xenopus tropicalis
Source: Alliance of Genome Resources disease annotations
Evidence codes: IEA electronic annotation

Associated genes (1):
- hfm1 (HFM1, ATP-dependent DNA helicase homolog): implicated via orthology, IEA based on HFM1 (Hsa)

Disease: primary ovarian insufficiency 9
A primary ovarian insufficiency that has material basis in compound heterozygous mutation in the HFM1 gene on chromosome 1p22.
Identifier: DOID:0080866
Synonyms: HFM1-RELATED CONDITION; POF9; premature ovarian failure 9
Parent terms: is a autosomal recessive disease; is a primary ovarian insufficiency
